GO term: sarcoplasmic reticulum lumen
Species: Mus musculus
Database: Gene Ontology annotations
Description: The volume enclosed by the membranes of the sarcoplasmic reticulum.
Identifier: GO:0033018
Parent terms: is a endoplasmic reticulum lumen; part of sarcoplasmic reticulum
Child terms with annotated genes: terminal cisterna lumen (1)
Aspect: cellular component
Evidence codes: EXP inferred from experiment; IBA biological aspect of ancestor; IDA direct assay; IEA electronic annotation; ISO sequence orthology; ISS sequence or structural similarity

Genes annotated directly (8):
- Calu (calumenin): located in, IEA
- Srl (sarcalumenin): located in, ISS; IEA
- Casq1 (calsequestrin 1): is active in, IBA | located in, IDA PMID:16600288; IDA PMID:22049211; EXP PMID:7945294; IEA
- Manf (mesencephalic astrocyte-derived neurotrophic factor): located in, ISS; IEA; ISO
- Calr4 (calreticulin 4): located in, IEA
- Casq2 (calsequestrin 2): is active in, IBA | located in, EXP PMID:16932808; IDA PMID:19920148; IEA
- Hsp90b1 (heat shock protein 90, beta (Grp94), member 1): located in, ISS; IEA
- Calr (calreticulin): located in, ISS; IEA
